# arsenic disulfide

Organism: Homo sapiens
Source: Harmonizome dataset CTD Gene-Chemical Interactions
Set type: chemical
Association: gene-chemical associations by manual literature curation
Measurement: association by literature curation

Genes (10):
- ABL1 (ABL proto-oncogene 1, non-receptor tyrosine kinase)
- AKT1 (AKT serine/threonine kinase 1)
- BCR (BCR activator of RhoGEF and GTPase)
- CASP3 (caspase 3)
- CAT (catalase)
- ITGAM (integrin subunit alpha M)
- NOS2 (nitric oxide synthase 2)
- PARP1 (poly(ADP-ribose) polymerase 1)
- SIRT1 (sirtuin 1)
- TP53 (tumor protein p53)

Link: http://ctdbase.org/detail.go?type=chem&acc=C058317
